# mepyramine

Organism: Homo sapiens
Source: Probes & Drugs

Targets (27):
- ADRA2A (adrenoceptor alpha 2A): biochemical pActivity 5.15; cellular pActivity 5.74
- ALDH1A1 (aldehyde dehydrogenase 1 family member A1): biochemical pActivity 4.6
- AMPC: biochemical pActivity 6.15
- BLM (BLM RecQ like helicase): biochemical pActivity 4.2
- CHRM1 (cholinergic receptor muscarinic 1): biochemical pActivity 4.88
- CHRM2 (cholinergic receptor muscarinic 2): biochemical pActivity 5.07
- CYP1A2 (cytochrome P450 family 1 subfamily A member 2): biochemical pActivity 4.8
- CYP2C19 (cytochrome P450 family 2 subfamily C member 19): biochemical pActivity 4.9
- CYP2D6 (cytochrome P450 family 2 subfamily D member 6 (gene/pseudogene)): biochemical pActivity 6.9; cellular pActivity 6.52
- CYP3A4 (cytochrome P450 family 3 subfamily A member 4): biochemical pActivity 6.2
- DRD1 (dopamine receptor D1): biochemical pActivity 4.62
- HRH1 (histamine receptor H1): inverse agonist, antagonist; biochemical pActivity 8.85; cellular pActivity 8.72; drug target
- HRH4 (histamine receptor H4): antagonist; biochemical pActivity 7.5
- HTR1A (5-hydroxytryptamine receptor 1A): biochemical pActivity 4.58
- HTR2A (5-hydroxytryptamine receptor 2A): cellular pActivity 6.27
- HTR2B (5-hydroxytryptamine receptor 2B): cellular pActivity 5.65
- HTR2C (5-hydroxytryptamine receptor 2C): cellular pActivity 6.09
- KCNH2 (potassium voltage-gated channel subfamily H member 2): biochemical pActivity 5.49; cellular pActivity 4.94
- KMT2A (lysine methyltransferase 2A): biochemical pActivity 4.4
- LMNA (lamin A/C): biochemical pActivity 8.03
- MEN1 (menin 1): biochemical pActivity 4.4
- OPRM1 (opioid receptor mu 1): biochemical pActivity 5.04
- PMP22 (peripheral myelin protein 22): biochemical pActivity 4.02
- SIGMAR1 (sigma receptor chaperone 1): cellular pActivity 5.99
- SLC6A3 (solute carrier family 6 member 3): biochemical pActivity 5.62; cellular pActivity 6.11
- SLC6A4 (solute carrier family 6 member 4): biochemical pActivity 6.72; cellular pActivity 7.46
- TSHR (thyroid stimulating hormone receptor): biochemical pActivity 4.8
